rco-miR172
Mus musculus, DIANA-TarBase v9

Targets supported by HITS-CLIP (6):
Capza2 Dpysl2 Map3k14 Net1 Ptpn3 Tln1
